Stromal cells, Breast
Homo sapiens, singleCellBase

Papers: Stromal cell diversity associated with immune evasion in Human triple-negative breast cancer
Tissue: Breast

Markers, PMID 32790115 (2):
- COL1A1 (collagen type I alpha 1 chain)
- PDGFRB (platelet derived growth factor receptor beta)
